Organism: Drosophila melanogaster
Source: Alliance of Genome Resources disease annotations
Evidence codes: IEA electronic annotation

Associated genes (1):
- VAChT (Vesicular acetylcholine transporter): implicated via orthology, IEA based on SLC18A3 (Hsa)

Disease: congenital myasthenic syndrome 21
A congenital myasthenic syndrome characterized by autosomal recessive inheritance of hypotonia, apneas, and feeding difficulties that has material basis in homozygous or compound heterozygous mutation in the SLC18A3 gene on chromosome 10q11.
Identifier: DOID:0110672
Synonyms: CMS21; congenital myasthenic syndrome 21, presynaptic; SLC18A3-RELATED CONDITION
Parent terms: is a autosomal recessive disease; is a congenital myasthenic syndrome
